Compounds and their targets, DGIdb
Organism: Homo sapiens
Each line gives the genes, then the name.

ABL1 (inhibitor; GuideToPharmacology); ABL2 (inhibitor; GuideToPharmacology); KIT (inhibitor; GuideToPharmacology) -> RISVODETINIB
ABL1 (inhibitor; GuideToPharmacology); PDGFRB (inhibitor; GuideToPharmacology); KIT (inhibitor; GuideToPharmacology) -> FLUMBATINIB
ABL2 (TTD) -> PEGYLATED RECOMBINANT HUMAN ARGINASE I BCT-100
ABL2 (TTD) -> INCB01158
ACACA (inhibitor; ChEMBL); ACACB (inhibitor; ChEMBL) -> OLUMACOSTAT GLASARETIL
ACACA (inhibitor; ChEMBL); ACACB (inhibitor; ChEMBL, TTD) -> PF-05175157
ACACA (inhibitor; ChEMBL, GuideToPharmacology); ACACB (inhibitor; ChEMBL, GuideToPharmacology) -> CLESACOSTAT
ACACA (inhibitor; GuideToPharmacology); ACACB (inhibitor; GuideToPharmacology) -> COMPOUND 21 [PMID: 23981033]
ACACB (inhibitor; GuideToPharmacology) -> COMPOUND 2E [PMID: 31900320]
ACACB (inhibitor; GuideToPharmacology) -> A-908292
ACACB (inhibitor; GuideToPharmacology); ACACA (inhibitor; GuideToPharmacology) -> CP-640186
ACACB (inhibitor; GuideToPharmacology); ACACA (inhibitor; GuideToPharmacology) -> TOFA
ACACB (modulator, negative modulator; ChEMBL, GuideToPharmacology); ACACA (modulator, negative modulator; ChEMBL, GuideToPharmacology) -> FIRSOCOSTAT
ACAT1 (TTD) -> PMID25470667-Compound-K-604
ACAT1 (TTD) -> ATR-01
ACAT2 (inhibitor; GuideToPharmacology); CES1 (TTD); ACAT1 (inhibitor; GuideToPharmacology) -> K-604
ACE (PharmGKB) -> Fibrates
ACE (PharmGKB); NOS3 (PharmGKB) -> SALVIANOLIC ACID B
ACE (PharmGKB); NPR1 (TEND, TdgClinicalTrial) -> NITROPRUSSIDE
ACE (TTD) -> Imidapril hci
ACE (TTD) -> TEMOCAPRIL HYDROCHLORIDE
ACE (TTD) -> ALACEPRIL
ACE (TTD); ATP2A2 (TTD); MME (TTD) -> GALLOPAMIL
ACE (TTD); MME (TTD) -> GW-796406
ACE (inhibitor; ChEMBL) -> SPIRAPRIL HYDROCHLORIDE
ACE (inhibitor; ChEMBL) -> PERINDOPRIL ARGININE
ACE (inhibitor; ChEMBL) -> MOEXIPRIL HYDROCHLORIDE
ACE (inhibitor; ChEMBL) -> FOSINOPRIL SODIUM
ACE (inhibitor; ChEMBL); GMNN (DTC); JUN (DTC) -> QUINAPRIL HYDROCHLORIDE
ACE (inhibitor; ChEMBL, GuideToPharmacology); AGT (PharmGKB); BDKRB2 (PharmGKB) -> IMIDAPRIL
ACE (inhibitor; ChEMBL, GuideToPharmacology, PharmGKB, TTD, TdgClinicalTrial); AGT (TEND) -> CILAZAPRIL
ACE (inhibitor; ChEMBL, GuideToPharmacology, TTD) -> ENALAPRILAT ANHYDROUS
ACE (inhibitor; ChEMBL, TTD) -> DELAPRIL
ACE (inhibitor; ChEMBL, TdgClinicalTrial); MME (inhibitor; ChEMBL, TdgClinicalTrial) -> ILEPATRIL
ACE (inhibitor; GuideToPharmacology) -> IMIDAPRILAT
ACE (inhibitor; GuideToPharmacology) -> PERINDOPRILAT
ACE (inhibitor; GuideToPharmacology) -> SPIRAPRILAT
ACE (inhibitor; GuideToPharmacology) -> ZOFENOPRIL
ACE (inhibitor; GuideToPharmacology) -> BENAZEPRILAT
ACE (inhibitor; GuideToPharmacology) -> LISINOPRIL-TRYPTOPHAN
